GO term: diadenosine pentaphosphate catabolic process
Species: Xenopus tropicalis
Database: Gene Ontology annotations
Description: The chemical reactions and pathways resulting in the breakdown of diadenosine pentaphosphate.
Identifier: GO:1901907
Synonyms: diadenosine pentaphosphate catabolism; diadenosyl pentaphosphate breakdown; diadenosyl pentaphosphate catabolic process; diadenosyl pentaphosphate catabolism; diadenosyl pentaphosphate degradation
Parent terms: is a diadenosine polyphosphate catabolic process
Aspect: biological process
Evidence codes: IBA biological aspect of ancestor

Genes annotated directly (1):
- nudt4 (nudix hydrolase 4): involved in, IBA
